Organism: Mus musculus
Source: Enrichr library KOMP2 Mouse Phenotypes 2022
Set type: genes associated with a phenotype
Resource: https://www.mousephenotype.org/

Genes (128):
- Abca2 (ATP-binding cassette, sub-family A member 2)
- Adcy1 (adenylate cyclase 1)
- Adipor1 (adiponectin receptor 1)
- Alg9 (ALG9 alpha-1,2-mannosyltransferase)
- Ankib1 (ankyrin repeat and IBR domain containing 1)
- Ap3s2 (adaptor-related protein complex 3, sigma 2 subunit)
- Arhgap26 (Rho GTPase activating protein 26)
- Arrb2 (arrestin, beta 2)
- B2m (beta-2 microglobulin)
- Bag2 (BCL2-associated athanogene 2)
- Bscl2 (BSCL2 lipid droplet biogenesis associated, seipin)
- Camsap1 (calmodulin regulated spectrin-associated protein 1)
- Capn10 (calpain 10)
- Cast (calpastatin)
- Ccnd2 (cyclin D2)
- Chchd10 (coiled-coil-helix-coiled-coil-helix domain containing 10)
- Cisd2 (CDGSH iron sulfur domain 2)
- Clk1 (CDC-like kinase 1)
- Cln8 (CLN8 transmembrane ER and ERGIC protein)
- Col4a5 (collagen, type IV, alpha 5)
- Colec10 (collectin sub-family member 10)
- Comt (catechol-O-methyltransferase)
- Cox19 (cytochrome c oxidase assembly protein 19)
- Cpt2 (carnitine palmitoyltransferase 2)
- Csnk1g2 (casein kinase 1, gamma 2)
- Daam2 (dishevelled associated activator of morphogenesis 2)
- Dbn1 (drebrin 1)
- Dct (dopachrome tautomerase)
- Ddx39a (DEAD box helicase 39a)
- Ddx52 (DExD box helicase 52)
- Diaph2 (diaphanous related formin 2)
- Dnajb14 (DnaJ heat shock protein family (Hsp40) member B14)
- Dtnbp1 (dystrobrevin binding protein 1)
- Dynlrb2 (dynein light chain roadblock-type 2)
- Ecpas (Ecm29 proteasome adaptor and scaffold)
- Eepd1 (endonuclease/exonuclease/phosphatase family domain containing 1)
- Elmod1 (ELMO/CED-12 domain containing 1)
- Emd (emerin)
- Enpp4 (ectonucleotide pyrophosphatase/phosphodiesterase 4)
- Fam168a (family with sequence similarity 168, member A)
- Gigyf2 (GRB10 interacting GYF protein 2)
- Gpd1 (glycerol-3-phosphate dehydrogenase 1 (soluble))
- Gpr22 (G protein-coupled receptor 22)
- Grhl3 (grainyhead like transcription factor 3)
- Ppox (protoporphyrinogen oxidase)
- Hddc2 (HD domain containing 2)
- Hecw1 (HECT, C2 and WW domain containing E3 ubiquitin protein ligase 1)
- Hgsnat (heparan-alpha-glucosaminide N-acetyltransferase)
- Hspb8 (heat shock protein family B (small) member 8)
- Ier5l (immediate early response 5-like)
- Ift20 (intraflagellar transport 20)
- Igsf9 (immunoglobulin superfamily, member 9)
- Il2ra (interleukin 2 receptor, alpha chain)
- Ilk (integrin linked kinase)
- Ipo7 (importin 7)
- Iqce (IQ motif containing E)
- Irx6 (Iroquois homeobox 6)
- Itch (itchy, E3 ubiquitin protein ligase)
- Klf16 (Kruppel-like transcription factor 16)
- Klk5 (kallikrein related-peptidase 5)
- Lamp1 (lysosomal-associated membrane protein 1)
- Lepr (leptin receptor)
- Leprotl1 (leptin receptor overlapping transcript-like 1)
- Lpp (LIM domain containing preferred translocation partner in lipoma)
- Lrrc3 (leucine rich repeat containing 3)
- Lrrk1 (leucine-rich repeat kinase 1)
- Lurap1 (leucine rich adaptor protein 1)
- Mapkbp1 (mitogen-activated protein kinase binding protein 1)
- Mcf2l (mcf.2 transforming sequence-like)
- Mtarc1 (mitochondrial amidoxime reducing component 1)
- Mtss2 (MTSS I-BAR domain containing 2)
- Myo6 (myosin VI)
- Mysm1 (myb-like, SWIRM and MPN domains 1)
- Nae1 (NEDD8 activating enzyme E1 subunit 1)
- Ncapd3 (non-SMC condensin II complex, subunit D3)
- Ncs1 (neuronal calcium sensor 1)
- Ndufs1 (NADH:ubiquinone oxidoreductase core subunit S1)
- Ndufs3 (NADH:ubiquinone oxidoreductase core subunit S3)
- Ngfr (nerve growth factor receptor (TNFR superfamily, member 16))
- Nisch (nischarin)
- Nmrk2 (nicotinamide riboside kinase 2)
- Npr3 (natriuretic peptide receptor 3)
- Nptn (neuroplastin)
- Nrsn2 (neurensin 2)
- Ociad1 (OCIA domain containing 1)
- Odf1 (outer dense fiber of sperm tails 1)
- Padi1 (peptidyl arginine deiminase, type I)
- Pcdh9 (protocadherin 9)
- Pde6a (phosphodiesterase 6A, cGMP-specific, rod, alpha)
- Pdzd8 (PDZ domain containing 8)
- Pgs1 (phosphatidylglycerophosphate synthase 1)
- Phykpl (5-phosphohydroxy-L-lysine phospholyase)
- Plekhg2 (pleckstrin homology and RhoGEF domain containing G2)
- Pls3 (plastin 3 (T-isoform))
- Pm20d1 (peptidase M20 domain containing 1)
- Prkdc (protein kinase, DNA activated, catalytic polypeptide)
- Ptms (parathymosin)
- Ptpdc1 (protein tyrosine phosphatase domain containing 1)
- Pus1 (pseudouridine synthase 1)
- Rap1gap2 (RAP1 GTPase activating protein 2)
- Rnf168 (ring finger protein 168)
- Rnf214 (ring finger protein 214)
- Rrm2 (ribonucleotide reductase M2)
- Sec61a2 (SEC61 translocon subunit alpha 2)
- Septin8 (septin 8)
- Slc38a10 (solute carrier family 38, member 10)
- Smarca2 (SWI/SNF related BAF chromatin remodeling complex subunit ATPase 2)
- Smim8 (small integral membrane protein 8)
- Smoc2 (SPARC related modular calcium binding 2)
- Sptbn2 (spectrin beta, non-erythrocytic 2)
- Stard9 (StAR related lipid transfer domain containing 9)
- Sun1 (Sad1 and UNC84 domain containing 1)
- Tanc2 (tetratricopeptide repeat, ankyrin repeat and coiled-coil containing 2)
- Tlk1 (tousled-like kinase 1)
- Tm9sf3 (transmembrane 9 superfamily member 3)
- Tmem72 (transmembrane protein 72)
- Tnfrsf11b (tumor necrosis factor receptor superfamily, member 11b (osteoprotegerin))
- Trmt10b (tRNA methyltransferase 10B)
- Ttc39a (tetratricopeptide repeat domain 39A)
- Txnip (thioredoxin interacting protein)
- Ube2b (ubiquitin-conjugating enzyme E2B)
- Ube2i (ubiquitin-conjugating enzyme E2I)
- Unc13c (unc-13 homolog C)
- Usp31 (ubiquitin specific peptidase 31)
- Wwp1 (WW domain containing E3 ubiquitin protein ligase 1)
- Zbtb43 (zinc finger and BTB domain containing 43)
- Zbtb44 (zinc finger and BTB domain containing 44)
- Znhit1 (zinc finger, HIT domain containing 1)

Gene set: Increased Circulating Phosphate Level (MP:0001566)
